Organism: Sus scrofa
Source: Gene Ontology annotations
Aspect: molecular function
Evidence codes: IBA biological aspect of ancestor; IEA electronic annotation; ISS sequence or structural similarity

Genes annotated directly (2):
- NME2 (NME/NM23 nucleoside diphosphate kinase 2): enables, ISS
- RAD50 (RAD50 double strand break repair protein): enables, IBA

Genes annotated directly: enables, IEA (6):
BLM, PIF1, DDX11, WRN, LONP1, CNBP

GO term: G-quadruplex DNA binding
Binding to G-quadruplex DNA structures, in which groups of four guanines adopt a flat, cyclic Hoogsteen hydrogen-bonding arrangement known as a guanine tetrad. The stacking of guanine tetrads results in G-quadruplex DNA structures. G-quadruplex DNA can form under physiological conditions from some G-rich sequences, such as those found in telomeres, immunoglobulin switch regions, gene promoters, fragile X repeats, and the dimerization domain in the human immunodeficiency virus (HIV) genome.
Identifier: GO:0051880
Synonyms: G quadruplex DNA binding; G quartet DNA binding; G-DNA binding; G-quartet DNA binding; quadruplex DNA binding; tetraplex DNA binding
Parent terms: is a DNA binding
Child terms with annotated genes: telomeric G-quadruplex DNA binding (2)
